spinal muscular atrophy with lower extremity predominant 2A
Xenopus tropicalis, Alliance of Genome Resources disease annotations

A spinal muscular atrophy with lower extremity predominance that is characterized by early childhood onset of muscle weakness and atrophy predominantly affecting the proximal and distal muscles of the lower extremity, although some patients may show upper extremity involvement and that has material basis in heterozygous mutation in the BICD2 gene on chromosome 9q22.

Identifier: DOID:0070349
Synonyms: GOWER'S MUSCULAR DYSTROPHY; SMALED2A; spinal muscular atrophy, lower extremity-predominant, 2A, AD; spinal muscular atrophy, lower extremity-predominant, 2A, autosomal dominant; spinal muscular atrophy, lower extremity-predominant, 2A, childhood onset, autosomal dominant; spinal muscular atrophy with lower extremity predominance 2A
Parent terms: is a spinal muscular atrophy with lower extremity predominant
Evidence codes: IEA electronic annotation

Associated genes (3):
- bicd2 (bicaudal D homolog 2): implicated via orthology, IEA based on BICD2 (Hsa), BicD (Dme)
- bicd1 (BICD cargo adaptor 1): implicated via orthology, IEA based on BicD (Dme)
- bicd2l (BICD cargo adaptor 2 like): implicated via orthology, IEA based on BicD (Dme)
